homeostasis of number of cells within a tissue
Danio rerio, ZFIN single-gene phenotypes, by affected structure or process

Any biological process involved in the maintenance of the steady-state number of cells within a population of cells in a tissue.

Identifier: GO:0048873
Parent terms: is a tissue homeostasis; is a homeostasis of number of cells
Child terms with annotated genes: regulation of cell proliferation involved in tissue homeostasis (1)
Aspect: biological process

Genes whose perturbation gives this phenotype (1):
- piezo1 (piezo type mechanosensitive ion channel component 1 (Er blood group)): (disrupted) s1999tTg; zc1044aEt + MO1-piezo1 ZDB-PUB-120417-7; (disrupted) WT + MO1-piezo1 ZDB-PUB-120417-7; (disrupted) zf106Tg + MO1-piezo1 ZDB-PUB-120417-7; 1 more

Further genes annotated to more specific terms (1):
- lef1 (lymphoid enhancer binding factor 1)
